# keratin filament

Organism: Xenopus laevis
Source: Gene Ontology annotations
Aspect: cellular component
Evidence codes: IDA direct assay; IEA electronic annotation; ISS sequence or structural similarity

A filament composed of acidic and basic keratins (types I and II), typically expressed in epithelial cells. The keratins are the most diverse classes of IF proteins, with a large number of keratin isoforms being expressed. Each type of epithelium always expresses a characteristic combination of type I and type II keratins.

Genes annotated directly (2):
- csnk1a1.L (casein kinase 1 alpha 1 L homeolog): colocalizes with, ISS
- krt8.S (keratin 8, gene 1 S homeolog): located in, IDA PMID:1691189; IEA

Genes annotated directly: located in, IEA (25):
- krt59.L (keratin 59 L homeolog)
- krt78.4.L (keratin 78, gene 4 L homeolog)
- krt61.S (keratin 61 S homeolog)
- krt78.6.S (keratin 78, gene 6 S homeolog)
- krt8.2.S (keratin 8 S homeolog)
- krt78.9.S (keratin 78, gene 9 S homeolog)
- krt78.7.S (keratin 78, gene 7 S homeolog)
- krt78.6.L (keratin 78, gene 6 L homeolog)
- krt78.7.L (keratin 78, gene 7 L homeolog)
- krt7.L (keratin 7 L homeolog)
- krt78.3.L (keratin 78, gene 3 L homeolog)
- krt62.L (keratin 62 L homeolog)
- krt7.S (keratin 7 S homeolog)
- krt78.3.S (keratin 78, gene 3 S homeolog)
- krt8.L (keratin 8, gene 1 L homeolog)
- krt8.2.L (keratin 8 L homeolog)
- krt78.2.L (keratin 78, gene 2 L homeolog)
- krt78.9.L (keratin 78, gene 9 L homeolog)
- krt80.L (keratin 80, type II L homeolog)
- krt78.4.S (keratin 78, gene 4 S homeolog)
- krt78.5.L (keratin 78, gene 5 L homeolog)
- krt78.8.L (keratin 78, gene 8 L homeolog)
- krt78.L (keratin 78, gene 1 L homeolog)
- krt62.S (keratin 62)
- krt61.L (keratin 61 L homeolog)

Identifier: GO:0045095
Parent terms: is a intermediate filament
